astrocyte-dopaminergic neuron signaling
Rattus norvegicus, Gene Ontology annotations

Cell-cell signaling that mediates the transfer of information from an astrocyte to a dopaminergic neuron.

Identifier: GO:0036520
Synonyms: astrocyte-dopaminergic neuron cell signaling
Parent terms: is a glial cell-neuron signaling
Aspect: biological process
Evidence codes: IEA electronic annotation; ISO sequence orthology

Genes annotated directly (3):
- Wnt1 (Wnt family member 1): involved in, IEA; ISO
- Ctnnb1 (catenin beta 1): involved in, ISO
- Fzd1 (frizzled class receptor 1): involved in, ISO
